Organism: Saccharomyces cerevisiae S288C
Source: Gene Ontology annotations
Aspect: biological process
Evidence codes: IDA direct assay; IEA electronic annotation; IMP mutant phenotype

Genes annotated directly (2):
- TRM8 (tRNA (guanine46-N7)-methyltransferase): involved in, IMP PMID:12403464; IDA PMID:17382321; IEA
- TRM82 (Trm82p): involved in, IMP PMID:12403464; IDA PMID:17382321; IEA

Complexes and other annotated entities (1):
- trm8-trm82 tRNA (guanine-N(7)-)-methyltransferase: involved in, IEA

GO term: tRNA (guanine-N7)-methylation
The process whereby a guanine in a tRNA is methylated at the N7 position of guanine.
Identifier: GO:0106004
Parent terms: is a tRNA methylation; is a RNA (guanine-N7)-methylation
